positive regulation of cholangiocyte proliferation (GO:1904056)
Rattus norvegicus, miEAA, GO Annotations indirect mature

microRNAs (1):
rno-miR-15b-5p
